muscle cell projection membrane
Homo sapiens, miEAA, miRPathDB GO Cellular component mature

microRNAs (1):
hsa-miR-149-5p
